Organism: Homo sapiens
Source: Harmonizome dataset GO Biological Process Annotations 2023
Set type: biological process
Association: gene-biological process associations from curated gene annotations
Measurement: association by literature curation

Genes (15):
GDF5, RFLNA, SOX9, SNAI2, EFEMP1, NKX3-2, ADAMTS12, RFLNB, PTHLH, CHADL, GREM1, ADAMTS7, WNT9A, TGFBR1, PTPN11

Set: negative regulation of chondrocyte differentiation
Any process that stops, prevents, or reduces the frequency, rate or extent of chondrocyte differentiation. (Gene Ontology, GO_0032331)
Link: http://amigo.geneontology.org/amigo/term/GO_0032331
